Dyphylline
Homo sapiens, Harmonizome dataset HMDB Metabolites of Enzymes

An oxopurine that is theophylline bearing a 2,3-dihydroxypropyl group at the 7 position. It has broncho- and vasodilator properties, and is used in the treatment of asthma, cardiac dyspnea, and bronchitis. It is also an ingredient in preparations that have been promoted for coughs. (Chemical Entities of Biological Interest Ontology, CHEBI_4728)

Link: http://www.hmdb.ca/metabolites/HMDB14789
Set type: metabolite
Association: protein-metabolite associations by manual literature curation
Measurement: association by literature curation

Genes (8):
- ADORA1 (adenosine A1 receptor)
- ADORA2A (adenosine A2a receptor)
- PDE4A (phosphodiesterase 4A)
- PDE4B (phosphodiesterase 4B)
- PDE4C (phosphodiesterase 4C)
- PDE4D (phosphodiesterase 4D)
- PDE7A (phosphodiesterase 7A)
- PDE7B (phosphodiesterase 7B)
